# huH-1

Organism: Homo sapiens
Source: Harmonizome dataset Sanger Dependency Map Cancer Cell Line Proteomics
Set type: cell line
Association: gene-cell line associations by differential expression of genes across cell lines
Measurement: protein expression by mass spectrometry

cell line derived from Hepatocellular Carcinoma Tumour (Cell Model Passports, SIDM00586)

Higher abundance (98):
- PUS1 (pseudouridine synthase 1)
- VNN1 (vanin 1)
- AGMAT (agmatinase (putative))
- CES1 (carboxylesterase 1)
- G6PD (glucose-6-phosphate dehydrogenase)
- ABCC2 (ATP binding cassette subfamily C member 2)
- SPRYD4 (SPRY domain containing 4)
- PRDX3 (peroxiredoxin 3)
- FBL (fibrillarin rRNA 2'-O-methyltransferase)
- VPS37C (VPS37C subunit of ESCRT-I)
- COX5B (cytochrome c oxidase subunit 5B)
- GPC1 (glypican 1)
- EPDR1 (ependymin related 1)
- MUC16 (mucin 16, cell surface associated)
- C1QBP (complement C1q binding protein)
- SLC25A10 (solute carrier family 25 member 10)
- EPHX1 (epoxide hydrolase 1)
- TOMM20 (translocase of outer mitochondrial membrane 20)
- PLIN2 (perilipin 2)
- MGST1 (microsomal glutathione S-transferase 1)
- ALMS1 (ALMS1 centrosome and basal body associated protein)
- TOMM5 (translocase of outer mitochondrial membrane 5)
- MRPS16 (mitochondrial ribosomal protein S16)
- CREG1 (cellular repressor of E1A stimulated genes 1)
- NLN (neurolysin)
- ECHS1 (enoyl-CoA hydratase, short chain 1)
- KRT9 (keratin 9)
- SIRAL1 (SIR2 antiphage like 1)
- CYP27A1 (cytochrome P450 family 27 subfamily A member 1)
- PRPSAP1 (phosphoribosyl pyrophosphate synthetase associated protein 1)
- LOC646626
- NOC3L (NOC3 like DNA replication regulator)
- MRPL11 (mitochondrial ribosomal protein L11)
- ABCD3 (ATP binding cassette subfamily D member 3)
- FANCI (FA complementation group I)
- SLC27A1 (solute carrier family 27 member 1)
- KRT2 (keratin 2)
- FKBP7 (FKBP prolyl isomerase 7)
- KRT10 (keratin 10)
- TOMM22 (translocase of outer mitochondrial membrane 22)
- NUF2 (NUF2 component of NDC80 kinetochore complex)
- STX2 (syntaxin 2)
- C2orf72 (chromosome 2 open reading frame 72)
- COG8 (component of oligomeric golgi complex 8)
- PALS2 (protein associated with LIN7 2, MAGUK p55 family member)
- COX7C (cytochrome c oxidase subunit 7C)
- NDUFAF3 (NADH:ubiquinone oxidoreductase complex assembly factor 3)
- MYBBP1A (MYB binding protein 1a)
- MCEE (methylmalonyl-CoA epimerase)
- TIMM8A (translocase of inner mitochondrial membrane 8A)
- PECR (peroxisomal trans-2-enoyl-CoA reductase)
- MRPL54 (mitochondrial ribosomal protein L54)
- NR4A2 (nuclear receptor subfamily 4 group A member 2)
- TST (thiosulfate sulfurtransferase)
- HSPD1 (heat shock protein family D (Hsp60) member 1)
- POR (cytochrome p450 oxidoreductase)
- ESF1 (ESF1 nucleolar pre-rRNA processing protein)
- PPIF (peptidylprolyl isomerase F)
- CPS1 (carbamoyl-phosphate synthase 1)
- HTATIP2 (HIV-1 Tat interactive protein 2)
- COA3 (cytochrome c oxidase assembly factor 3)
- KMT2A (lysine methyltransferase 2A)
- CCDC170 (coiled-coil domain containing 170)
- FASTKD5 (FASTK mitochondrial RNA regulator 5)
- GFM2 (GTP dependent ribosome recycling factor mitochondrial GFM2)
- MTO1 (mitochondrial tRNA translation optimization 1)
- ALDH3A2 (aldehyde dehydrogenase 3 family member A2)
- CLPX (caseinolytic mitochondrial matrix peptidase chaperone subunit X)
- BAG2 (BAG cochaperone 2)
- PTGR1 (prostaglandin reductase 1)
- AKR1D1 (aldo-keto reductase family 1 member D1)
- BTBD8 (BTB domain containing 8)
- HSPE1 (heat shock protein family E (Hsp10) member 1)
- KRT1 (keratin 1)
- NDUFAF4 (NADH:ubiquinone oxidoreductase complex assembly factor 4)
- PROS1 (protein S)
- STARD9 (StAR related lipid transfer domain containing 9)
- SNX33 (sorting nexin 33)
- SRXN1 (sulfiredoxin 1)
- AK4 (adenylate kinase 4)
- DUSP9 (dual specificity phosphatase 9)
- RP2 (RP2 activator of ARL3 GTPase)
- HMOX1 (heme oxygenase 1)
- NYX (nyctalopin)
- GCSH (glycine cleavage system protein H)
- GATM (glycine amidinotransferase)
- MYPN (myopalladin)
- AIFM1 (apoptosis inducing factor mitochondria associated 1)
- HIBCH (3-hydroxyisobutyryl-CoA hydrolase)
- MPST (mercaptopyruvate sulfurtransferase)
- TRIT1 (tRNA isopentenyltransferase 1)
- UGDH (UDP-glucose 6-dehydrogenase)
- RAB10 (RAB10, member RAS oncogene family)
- NRCAM (neuronal cell adhesion molecule)
- ACBD5 (acyl-CoA binding domain containing 5)
- GCLM (glutamate-cysteine ligase modifier subunit)
- TEX10 (testis expressed 10)
- A1CF (APOBEC1 complementation factor)

Lower abundance (99):
AACS, ADK, AGPAT1, ANKHD1, ARHGAP30, ASH2L, ATP6V1B2, B4GALT1, BAD, BRK1, BTN3A3, C8orf33, CAP2, CCS, CDK18, CDK5, CHMP7, CNOT2, CREB1, CUL1, DCPS, DCTPP1, DDX31, DENR, DNAAF5,
DNMT1, DPP3, EPHA2, GALK2, GDAP2, GNAQ, GNL1, GPS1, GPX4, GTF2B, GTF2F1, GTF2F2, HLA-H, ITGA4, KIF18B, KIFC1, LLGL1, LRIF1, LSM12, MAP1S, MAPK15, MAT2A, MED12, MORC4, MYO1D,
NAA20, NADSYN1, NCAPD2, NCK1, PACS1, PAFAH1B1, PCBP3, PDRG1, PGLS, POLA2, POLD2, PPME1, PRDX4, PRRC2A, PSIP1, RAC2, RNF214, RPL38, SAP30BP, SCP2, SEC24D, SLAIN2, SMARCA5, SMC1B, SMIM8,
SNX9, SSU72, SSX8P, SUOX, TAX1BP3, TK1, TPRKB, TRIM16, TRIQK, TUBGCP6, TYK2, UBE2V2, UNC45A, UROD, UXT, VCPIP1, WASL, WSCD1, WWC1, XRCC4, YBX3, YTHDF2, ZFHX3, ZMYM2

Link: https://cellmodelpassports.sanger.ac.uk/passports/SIDM00586
